Organism: Mus musculus
Source: miEAA, GO Annotations indirect mature

microRNAs (18):
- mmu-miR-329-3p
- mmu-miR-706
- mmu-miR-10a-5p
- mmu-miR-343
- mmu-miR-124-3p
- mmu-miR-125b-5p
- mmu-miR-155-5p
- mmu-miR-362-3p
- mmu-miR-3473c
- mmu-miR-339-5p
- mmu-miR-466i-3p
- mmu-miR-136-5p
- mmu-miR-34b-5p
- mmu-miR-301b-3p
- mmu-miR-10b-5p
- mmu-miR-19b-3p
- mmu-miR-149-5p
- mmu-miR-665-3p

microRNA set: positive regulation of exosomal secretion (GO:1903543)
